Organism: Homo sapiens
Source: DGIdb

Targets (16):
- SCNN1A (sodium channel epithelial 1 subunit alpha): PharmGKB, TEND, TdgClinicalTrial
- NEDD4L (NEDD4 like E3 ubiquitin protein ligase): PharmGKB
- SLC9A5 (solute carrier family 9 member A5): inhibitor; GuideToPharmacology
- ASIC3 (acid sensing ion channel subunit 3): blocker; GuideToPharmacology
- GABRA6 (gamma-aminobutyric acid type A receptor subunit alpha6): modulator; GuideToPharmacology
- TRPC7 (transient receptor potential cation channel subfamily C member 7): blocker; GuideToPharmacology
- ASIC1 (acid sensing ion channel subunit 1): blocker; GuideToPharmacology, TTD
- PKD2L1 (polycystin 2 like 1, transient receptor potential cation channel): blocker; GuideToPharmacology
- SCNN1D (sodium channel epithelial 1 subunit delta): TEND, TdgClinicalTrial
- ASIC2 (acid sensing ion channel subunit 2): blocker; GuideToPharmacology
- SCNN1G (sodium channel epithelial 1 subunit gamma): PharmGKB, TEND, TdgClinicalTrial
- HSD17B10 (hydroxysteroid 17-beta dehydrogenase 10): DTC
- TRPV2 (transient receptor potential cation channel subfamily V member 2): blocker; GuideToPharmacology
- KCNJ5 (potassium inwardly rectifying channel subfamily J member 5): CGI
- EHMT2 (euchromatic histone lysine methyltransferase 2): DTC
- SCNN1B (sodium channel epithelial 1 subunit beta): PharmGKB, TEND, TdgClinicalTrial

Compound: AMILORIDE
